microRNA set: GO0043303 mast cell degranulation
Species: Homo sapiens
Database: miEAA, miRWalk GO mature

microRNAs (11):
hsa-miR-10b-5p, hsa-miR-146b-5p, hsa-miR-148b-3p, hsa-miR-155-5p, hsa-miR-181c-5p, hsa-miR-186-5p, hsa-miR-221-3p, hsa-miR-222-3p, hsa-miR-26b-5p, hsa-miR-30a-5p, hsa-miR-335-5p
